LPGAT1
Homo sapiens, miEAA, miRTarBase mature

microRNAs (28):
- hsa-miR-93-5p
- hsa-miR-664a-5p
- hsa-miR-106b-5p
- hsa-miR-4794
- hsa-miR-3689e
- hsa-let-7b-5p
- hsa-miR-3689a-5p
- hsa-miR-19b-3p
- hsa-miR-21-5p
- hsa-miR-181a-5p
- hsa-miR-4501
- hsa-miR-5089-5p
- hsa-miR-3689f
- hsa-miR-6885-3p
- hsa-miR-155-5p
- hsa-miR-3689b-5p
- hsa-miR-519d-3p
- hsa-miR-193b-3p
- hsa-miR-4720-3p
- hsa-miR-17-5p
- hsa-miR-6871-5p
- hsa-miR-130b-3p
- hsa-miR-5586-3p
- hsa-miR-892b
- hsa-miR-20b-5p
- hsa-miR-8076
- hsa-miR-20a-5p
- hsa-miR-4804-3p
